Organism: Homo sapiens
Source: Enrichr library BioPlex 2017
Set type: proteins that physically interact with the named protein or belong to its complex
Resource: http://bioplex.hms.harvard.edu/

Genes (10):
- CDK5R1 (cyclin dependent kinase 5 regulatory subunit 1)
- ECHDC2 (enoyl-CoA hydratase domain containing 2)
- FDPS (farnesyl diphosphate synthase)
- MRRF (mitochondrial ribosome recycling factor)
- NUDT6 (nudix hydrolase 6)
- OXLD1 (oxidoreductase like domain containing 1)
- OXNAD1 (oxidoreductase NAD binding domain containing 1)
- SERPINB2 (serpin family B member 2)
- TEKT2 (tektin 2)
- TRMT61B (tRNA methyltransferase 61B)

Gene set: MMAB
